# keratitis

Organism: Mus musculus
Source: Rat Genome Database disease ontology annotations
Evidence codes: IDA direct assay; IEP expression pattern; IMP mutant phenotype; ISO sequence orthology

A corneal disease that is characterized by inflammation of the cornea.

Genes annotated directly (6):
- Cxcl15 (C-X-C motif chemokine ligand 15): ISO from CTD PMID:23661603
- Gjb2 (gap junction protein, beta 2): ISO from CTD PMID:16172043
- Il6 (interleukin 6): susceptibility, ISO PMID:22503230
- Tlr2 (toll-like receptor 2): IMP PMID:17875630; ISO PMID:18398706; ISO from CTD PMID:23661603 | treatment, ISO PMID:21647173
- Tlr4 (toll-like receptor 4): IEP PMID:19074808; IMP PMID:19875664; ISO PMID:18398706; 1 more
- Vip (vasoactive intestinal polypeptide): IDA PMID:21666233

Further genes annotated to more specific terms (63):
Il23a, Flt1, Ccl2, Cd274, Tlr5, Ifnb1, Ngf, Tnfaip6, Il18, Kdr, Ccr2, Pparg, Clec7a, Fgf2, Ly96, Ap1b1, Mmp9, Muc4, Cxcr3, Sack1h, Ccr6, Rnasel, Agtr1a, Itgav, Vegfa,
Apoe, Serpinf1, Scn8a, Il1rn, Ifng, Cx3cr1, Adss1, Il1b, Afg3l2, Cebpb, Muc16, Ccr3, Tslp, Nrtn, Il10, Ddr2, Crlf2, Pax6, Tlr9, Atm, Eif2ak2, Tnf, Trem1, Ccl20, Il1r1,
Il21, Stat4, Icam1, Il17a, Nlrp3, Fas, Ugp2, Muc5ac, Ccr5, Pecam1, Cd36, Agt, Myd88

Identifier: DOID:4677
Synonyms: keratitides
Parent terms: is a corneal disease
Child terms with annotated genes: herpes simplex virus keratitis (23); autosomal dominant keratitis (2); corneal neovascularization (21); superficial keratitis (1); corneal ulcer (5); Acanthamoeba Keratitis (1); Bacterial Keratitis (15); Fungal Keratitis (5); Keratitis-Ichthyosis-Deafness Syndrome (2); Keratitis Fugax Hereditaria (1); keratoconjunctivitis (14)
